Set: ataxia
Species: Mus musculus (genes given as human orthologs)
Database: Harmonizome dataset MPO Gene-Phenotype Associations
Link: http://www.informatics.jax.org/searches/Phat.cgi?id=MP:0001393
Set type: phenotype
Association: gene-phenotype associations from phenotyping studies of knockout mice
Measurement: association by various assays depending on phenotype

Genes (191):
ZNF423, KCNA2, EPM2A, HSD17B4, GLB1, ATF2, AFF1, HPRT1, CACNA2D2, SNAP25, KCNN2, SLC19A2, LOC102723475, PMP22, ATXN7, KCNV1, PCDH15, BSN, EGR3, ATP8A2, PTRH2, ZIC1, INPP4A, SKOR2, PLXNA2,
ROBO3, KIF1A, CLN8, KCNJ6, CA8, CFL1, ATP2B2, SLC7A10, SCN1B, VIPR1, KCNMA1, NAPB, CAMK4, CANX, PITPNA, CTNNA2, DAO, ATP7A, MYH10, SELENOP, GLRA1, MAPT, GAL3ST1, ANK3, TTL,
CIT, NEUROD2, NEUROD1, TPP1, MSI1, SPTBN4, SCN1A, DNM1, ARCN1, RELN, WNT1, MAP1B, ABCD2, USP14, PLP1, TRIM2, DST, PFDN5, DCC, ADAM22, ADAM23, LMX1A, AGTPBP1, KIF14, SPTBN2,
UNC5C, CCR10, SYNJ1, ARHGAP10, GRIN1, AGA, ARSA, PSAP, MBP, RHBDF1, CNTNAP1, VAC14, RPL27A, PRKAB1, GNAS, GFI1, NINJ1, TP53, CSTB, NTF3, FGF14, LAMA4, COMMD3-BMI1, STX1B, SHC1,
EN1, GALC, HMBS, CPLX1, CDH23, UGT8, NLK, EPB41L3, ASPA, F3, BDNF, PRNP, ITPR1, ACP2, STUB1, CLP1, SCN8A, CTSD, NOTCH3, DRD2, SLC12A6, PLCB4, CACNA1A, PHYH, ZIC4,
HCN2, LAMA2, HYDIN, MFSD2A, CNTN1, CALB1, HEXB, PPT2, SLC6A1, STK36, CACNG2, AARS1, CNP, ETV1, CDKN2C, SIL1, SOD2, NPC2, DAB1, NFIX, QKI, PLA2G6, RUNX3, NEUROD4, NPC1,
DNAJC5, NGFR, UCHL1, E2F5, ABHD12, KCNA1, ATXN1, GNAQ, GRM1, ERCC1, CTSA, SLC9A1, CERS1, RORA, FZD4, ALDH5A1, CLCN1, SLC12A2, CBLN1, IFIT2, SLC4A2, AIFM1, TTPA, TMEM176B, ATCAY,
BLOC1S6, GRID2, SYT2, DOCK3, APBA1, RND3, MYO5A, MECP2, IREB2, SMPD1, CACNB4, ATP7B, CHP1, ITPA, CAMK2B, NDUFS4
